microRNA set: Phosphorylation of the APC/C
Species: Homo sapiens
Database: miEAA, miRPathDB Reactome mature

microRNAs (4):
hsa-miR-3126-3p hsa-miR-3616-3p hsa-miR-100-5p hsa-miR-16-5p
